# CCNI

Organism: Homo sapiens
Source: miEAA, miRTarBase mature

microRNAs (12):
- hsa-miR-129-5p
- hsa-miR-133a-3p
- hsa-miR-133b
- hsa-miR-148a-3p
- hsa-miR-26b-5p
- hsa-miR-320a-3p
- hsa-miR-374b-5p
- hsa-miR-423-5p
- hsa-miR-455-5p
- hsa-miR-6843-3p
- hsa-miR-6848-3p
- hsa-miR-92a-3p
